Organism: Xenopus tropicalis
Source: Alliance of Genome Resources disease annotations
Evidence codes: IEA electronic annotation

Associated genes (1):
- chd1 (chromodomain helicase DNA binding protein 1): implicated via orthology, IEA based on CHD1 (Hsa)

Disease: Pilarowski-Bjornsson syndrome
An autosomal dominant intellectual developmental disorder characterized by delayed development, impaired intellectual development, speech apraxia, and mild dysmorphic features that has material basis in heterozygous mutation in the CHD1 gene on chromosome 5q.
Identifier: DOID:0070757
Synonyms: CHD1-RELATED CONDITION; developmental delay and speech apraxia with or without seizures; PILBOS
Parent terms: is a autosomal dominant intellectual developmental disorder; is a syndrome
